RSF1 (Saccharomyces cerevisiae): relations recorded in curated interaction databases

RSF1 interacts with CCR4 (BioGRID) [PMID 29158339].